DL-Pyroglutamic acid
Homo sapiens, DSigDB

Evidence: PubChem bioassay activity

Targets (1):
- SENP8 (SUMO peptidase family member, NEDD8 specific)
